GO term: retinol metabolic process
Species: Drosophila melanogaster
Database: Gene Ontology annotations
Description: The chemical reactions and pathways involving retinol, one of the three compounds that makes up vitamin A.
Identifier: GO:0042572
Synonyms: retinol metabolism; vitamin A1 alcohol metabolic process; vitamin A1 alcohol metabolism; vitamin A1 metabolic process; vitamin A1 metabolism
Parent terms: is a retinoid metabolic process; is a primary alcohol metabolic process; is a hormone metabolic process; is a olefinic compound metabolic process
Aspect: biological process
Evidence codes: IEA electronic annotation; IMP mutant phenotype

Genes annotated directly (1):
- Pdh (Photoreceptor dehydrogenase): involved in, IMP PMID:20045325

Genes annotated directly: involved in, IEA (14):
- naz (nazgul)
- CG30491 (uncharacterized protein)
- CG2070 (uncharacterized protein)
- ninaB (neither inactivation nor afterpotential B)
- mdy (midway)
- firl (firelighter)
- CG13833 (uncharacterized protein)
- CG30495 (uncharacterized protein)
- CG3842 (uncharacterized protein)
- Ldsdh1 (Lipid droplet subset dehydrogenase 1)
- CG7675 (uncharacterized protein)
- Rdh1 (Retinol dehydrogenase 1)
- Akr1B (Aldo-keto reductase 1B)
- CG2065 (uncharacterized protein)
